neurotransmitter receptor transport (GO:0099637)
Danio rerio, FishEnrichr library GO Biological Process 2018

Set type: genes annotated to a Gene Ontology biological process

Genes (15):
- cacng2b (calcium voltage-gated channel auxiliary subunit gamma 2b)
- cacng5a (calcium voltage-gated channel auxiliary subunit gamma 5a)
- cacng3b (calcium voltage-gated channel auxiliary subunit gamma 3b)
- cacng7b (calcium voltage-gated channel auxiliary subunit gamma 7b)
- cacng2a (calcium voltage-gated channel auxiliary subunit gamma 2a)
- cacng7a (calcium voltage-gated channel auxiliary subunit gamma 7a)
- cacng8a (calcium voltage-gated channel auxiliary subunit gamma 8a)
- scrib (scribble planar cell polarity protein)
- cacng4b (calcium voltage-gated channel auxiliary subunit gamma 4b)
- erbin (erbb2 interacting protein)
- ap3d1 (adaptor related protein complex 3 subunit delta 1)
- cacng3a (calcium voltage-gated channel auxiliary subunit gamma 3a)
- cacng8b (calcium voltage-gated channel auxiliary subunit gamma 8b)
- cacng5b (calcium voltage-gated channel auxiliary subunit gamma 5b)
- cacng4a (calcium voltage-gated channel auxiliary subunit gamma 4a)
